Organism: Homo sapiens
Source: miEAA, miRWalk GO mature

microRNAs (9):
hsa-miR-183-5p hsa-miR-16-5p hsa-miR-192-5p hsa-miR-615-3p hsa-miR-335-5p hsa-miR-9-5p hsa-miR-148b-3p hsa-miR-215-5p hsa-miR-124-3p

microRNA set: GO0016045 detection of bacterium
